Gene list: regulation of modification of postsynaptic actin cytoskeleton
Species: Homo sapiens
Database: Harmonizome dataset SynGO Synaptic Gene Annotations
Set type: biological term
Association: gene-biological terms associations from curated gene annotations
Measurement: association by literature curation

Genes (15):
AMOT BAIAP2 CTTNBP2 CYFIP1 DIP2A ITSN1 KALRN LIMK1 MARCKS MYH10 PRMT8 PTK2 RHOA SERPINB8 TIAM1
